Gene set: Reston ebolavirus - Reston virion spike glycoprotein precursor (gene: GP)
Species: Homo sapiens
Database: Enrichr library Virus-Host PPI P-HIPSTer 2020
Set type: human proteins that interact, or are predicted to interact, with a virus or viral protein
Resource: http://phipster.org/

Genes (64):
VSTM4 GSK3B YWHAB SIRPB2 CD8B PFAS SCN3B YWHAH GRB2 CDK2 TRGV3 SIRPA YWHAZ FN1 B2M NPM1 VPREB3 MSN ARHGEF4 KIR3DL2 YWHAG Q6P2N6 SRC YWHAQ ATM
EZR TUBA1A LILRB2 EP300 TRIB3 APP RB1 RBL2 THY1 CD4 HAPLN2 VSTM2B MPZL3 SCN2B PILRB SFN CD8A IGSF9 HDX VCAM1 HLA-DMA RBL1 TTN JAM3 ELAVL1
CTNNB1 CTLA4 KIR3DS1 IGSF8 VARS1 CD7 CD101 MPZL1 STAT1 STAT3 CSNK2A1 HSP90AB1 YWHAE LILRB1
